Organism: Mus musculus
Source: Enrichr
Each entry lists genes associated with a phenotype.

Aldh1a3, Prox1, Scrib, Aqp6, Gli3 (MP:0011964 increased total retina thickness)
Zscan10, Rab27a, Stx11 (MP:0011971 increased circulating lactate dehydrogenase level)
Cast, Rnf13, P3h1 (MP:0012000 abnormal limb position)
Gadd45a, Pla2g4a, AKR1C3, Kcnn3 (MP:0012010 parturition failure)
Nrp2, Klf7, Vmn1r49, Ebf2, Or10a4 (MP:0012014 abnormal olfactory neuron innervation pattern)
Foxj1, Bicc1, Noto (MP:0012027 abnormal embryonic cilium location or orientation)
Gbe1, Dnajc11, Hspd1 (MP:0012051 spasticity)
Mthfd1, Lrp6, Axin1, Tmed2, Ror2 (MP:0012062 small tail bud)
THUMPD3-AS1, Anpep, Dgat1, Igfbp7, Skil (MP:0012075 impaired mammary gland growth during pregnancy)
Eda, Edaradd, Flg, Foxp3 (MP:0012078 abnormal tail ring morphology)
Crb2, Prkci, Pdpk1, Prkar1a, Gata4, Mixl1 (MP:0012081 absent heart tube)
Smad2, Hgs, Gata4, Nodal (MP:0012083 absent foregut)
Col2a1, Bcl11b, Fgfrl1, Ift27 (MP:0012085 midface hypoplasia)
Apc, Lhx1, Wnt1, Ssbp3, Nodal (MP:0012087 absent midbrain)
Erf, Hsd17b7, Otx2 (MP:0012090 midbrain hypoplasia)
Casp9, Kdm2b, Pak1ip1 (MP:0012091 increased midbrain size)
Kif3a, Foxj1, Ift46, Noto, Mks1 (MP:0012093 absent nodal flow)
Smad4, Abi1, Dad1 (MP:0012095 increased Reichert's membrane thickness)
Cited1, Hsd17b2, Nrk, Plac1, Arid1a, Phlda2, Nodal (MP:0012098 increased spongiotrophoblast size)
Socs3, Foxd3, Ascl2 (MP:0012100 absent spongiotrophoblast)
Eomes, Rybp, Gmnn, Cdh1, Ctcf, Gnl3, Tead4 (MP:0012102 absent trophectoderm)
Crb2, Prkci, Htt, Axin1, Tsix, Tln1 (MP:0012104 small amniotic cavity)
Dhx9, Usp9x, Hnf4a (MP:0012105 delayed gastrulation)
Mrln, Selenon, Smtnl1, Myoz1 (MP:0012107 enhanced exercise endurance)
Ptp4a2, Alkbh1, Akt1, Dlk1 (MP:0012109 decreased trophoblast glycogen cell number)
Xab2, Cdk8, Kif11, Rbm19, Cdh1 (MP:0012111 failure of morula compaction)
Smarcb1, Cdx2, Cdh1 (MP:0012119 increased trophectoderm apoptosis)
Mybbp1a, Pomt2, Srsf3, Rmp64 (MP:0012129 failure of blastocyst formation)
Lmo2, Tfdp1, Hnf4a, Fgfr1, Exoc4, Ptk2 (MP:0012131 small visceral yolk sac)
Casp9, Gbx2, Lrp6, Mid1, Gli3, Pax2 (MP:0012132 abnormal midbrain-hindbrain boundary morphology)
Ldb1, Wnt1, Pax2 (MP:0012133 absent midbrain-hindbrain boundary)
Tcf7l1, Apc, Zic3, Ldb1, Nckap1, Gdf3, Axin1, Plpp3 (MP:0012156 rostral-caudal axis duplication)
Bptf, Ino80, Gdf3, Pknox1 (MP:0012159 absent anterior visceral endoderm)
Bap1, Zbtb16, Ehmt1, Chd7, Mad2l2 (MP:0012167 abnormal epigenetic regulation of gene expression)
Slc25a19, Pkd1, Sult1e1, Slc43a2, Slc5a3, Hsd11b1 (MP:0012172 abnormal amniotic fluid composition)
Hapln1, Hspg2, Kmt2d, Tmco1 (MP:0012175 flat face)
Tmod1, Apc, Hdac1, Dlx5, Pdpk1, Otx2, Ssbp3, Dkk1 (MP:0012176 abnormal head development)
Msgn1, Pdpk1, Wnt5a, Dact1 (MP:0012182 abnormal presomitic mesoderm morphology)
Msgn1, Mesp2, Mecom, Mesp1, Lrp6, Ddx11 (MP:0012184 absent paraxial mesoderm)
Bmp4, Hlx, Icmt, Hhex, Ncoa6, Mecom, Gata6 (MP:0012235 abnormal liver bud morphology)

Collection: MGI Mammalian Phenotype 2017
